GO term: translational elongation
Species: Macaca mulatta
Database: Gene Ontology annotations
Description: The successive addition of amino acid residues to a nascent polypeptide chain during protein biosynthesis.
Identifier: GO:0006414
Synonyms: translation elongation
Parent terms: is a macromolecule biosynthetic process; part of translation
Child terms with annotated genes: cytoplasmic translational elongation (32); translational readthrough (6); mitochondrial translational elongation (5)
Aspect: biological process
Evidence codes: IBA biological aspect of ancestor; IEA electronic annotation

Genes annotated directly (3):
- EEF1B2 (eukaryotic translation elongation factor 1 beta 2): involved in, IEA; IBA
- EEF1A2 (eukaryotic translation elongation factor 1 alpha 2): involved in, IEA; IBA
- EIF5A (eukaryotic translation initiation factor 5A): involved in, IEA; IBA

Genes annotated directly: involved in, IBA; IEA (7):
A0A1D5QX81, EEF1A1, EEF1G, EEF2, EIF5A2, LOC705310, PYCR3

Genes annotated directly: involved in, IBA (5):
- A0A5F7Z6U0
- A0A5F7Z736
- GTPBP1 (GTP binding protein 1)
- GTPBP2 (GTP binding protein 2)
- LOC100425937 (elongation factor 1-alpha 1)

Genes annotated directly: involved in, IEA (8):
RPLP1, F7HNN5, TSFM, EEF1D, LOC713991, RPLP2, GFM1, TUFM

Further genes annotated to more specific terms (38):
- ABCE1 (ATP binding cassette subfamily E member 1)
- ANKZF1 (ankyrin repeat and zinc finger peptidyl tRNA hydrolase 1)
- ASCC2 (activating signal cointegrator 1 complex subunit 2)
- ASCC3 (activating signal cointegrator 1 complex subunit 3)
- CDK5RAP3 (CDK5 regulatory subunit associated protein 3)
- DDRGK1 (DDRGK domain containing 1)
- EEFSEC (eukaryotic elongation factor, selenocysteine-tRNA specific)
- EIF4E2 (eukaryotic translation initiation factor 4E family member 2)
- ELAC1 (elaC ribonuclease Z 1)
- GCN1 (GCN1 activator of EIF2AK4)
- GIGYF2 (GRB10 interacting GYF protein 2)
- HBS1L (HBS1 like translational GTPase)
- KLHDC10 (kelch domain containing 10)
- LTN1 (listerin E3 ubiquitin protein ligase 1)
- MRPL44 (mitochondrial ribosomal protein L44)
- MTRFR (mitochondrial translation release factor in rescue)
- NEMF (nuclear export mediator factor)
- PELO (pelota mRNA surveillance and ribosome rescue factor)
- RACK1 (receptor for activated C kinase 1)
- RCHY1 (ring finger and CHY zinc finger domain containing 1)
- RNF14 (ring finger protein 14)
- RNF25 (ring finger protein 25)
- SARS1 (seryl-tRNA synthetase 1)
- SAYSD1 (SAYSVFN motif domain containing 1)
- SECISBP2 (SECIS binding protein 2)
- SECISBP2L (SECIS binding protein 2 like)
- SEPSECS (Sep (O-phosphoserine) tRNA:Sec (selenocysteine) tRNA synthase)
- SKIC2 (SKI2 subunit of superkiller complex)
- SKIC3 (SKI3 subunit of superkiller complex)
- SKIC8 (SKI8 subunit of superkiller complex)
- TCF25 (transcription factor 25)
- TRIP4 (thyroid hormone receptor interactor 4)
- TRNAU1AP (tRNA selenocysteine 1 associated protein 1)
- TRNT1 (tRNA nucleotidyl transferase 1)
- UFL1 (UFM1 specific ligase 1)
- UFSP2 (UFM1 specific peptidase 2)
- USP10 (ubiquitin specific peptidase 10)
- ZNF598 (zinc finger protein 598, E3 ubiquitin ligase)
